Organism: Homo sapiens
Source: Rat Genome Database Pathway Ontology annotations
Evidence codes: TAS traceable author statement

Genes annotated directly (1):
- HPRT1 (hypoxanthine phosphoribosyltransferase 1): TAS PMID:20005278

Pathway: purine salvage pathway
The salvage pathway of purine biosynthesis allows for the synthesis of purines from intermediates derived from DNA and RNA degradation pathways. This is important because some tissues are unable to synthesize purines de novo.
Identifier: PW:0000868
Parent terms: is a purine biosynthetic pathway
